Organism: Homo sapiens
Source: Human Reference Atlas ASCT+B tables
Organ: allen brain
References: https://doi.org/10.64898/2025.12.15.694524

Gene markers (2):
SATB1-AS1, ELFN1

Cell type: STR SST-RSPO2 GABA, allen brain
Located in: striatum
